Organism: Mus musculus
Source: miEAA, GO Annotations indirect mature

microRNAs (32):
mmu-miR-136-5p mmu-miR-19b-3p mmu-miR-1a-3p mmu-miR-1b-5p mmu-miR-297b-3p mmu-miR-340-5p mmu-miR-34b-5p mmu-miR-362-5p mmu-miR-448-3p mmu-miR-466a-3p mmu-miR-466b-3p mmu-miR-466c-3p mmu-miR-466d-3p mmu-miR-466d-5p mmu-miR-466e-3p mmu-miR-466h-5p mmu-miR-466i-5p mmu-miR-466j mmu-miR-466k mmu-miR-466l-5p mmu-miR-466m-3p mmu-miR-466m-5p mmu-miR-466n-3p mmu-miR-466n-5p mmu-miR-466o-3p
mmu-miR-466p-3p mmu-miR-467g mmu-miR-669f-3p mmu-miR-669i mmu-miR-669j mmu-miR-669m-3p mmu-miR-669m-5p

microRNA set: positive regulation of delayed rectifier potassium channel activity (GO:1902261)
